Organism: Homo sapiens
Source: Harmonizome dataset HuGE Navigator Gene-Phenotype Associations
Set type: phenotype
Association: gene-phenotype associations by automated GWAS curation
Measurement: genetic association by text-mining

Genes (10):
CDKN2A, CXCL8, CYP2C19, IL10, IL1B, IL1RN, MPO, NOD2, TLR1, TNF

Gene list: Stomach Diseases
